Organism: Homo sapiens
Source: Harmonizome dataset HMDB Metabolites of Enzymes
Set type: metabolite
Association: protein-metabolite associations by manual literature curation
Measurement: association by literature curation

Genes (34):
LIPF, MOGAT1, CPT1A, MOGAT3, APOA5, LIPE, CEL, DGAT1, P4HB, MOGAT2, PLB1, APOA1, APOA4, LIPA, APOE, LIPG, MGLL, LIPC, CPT1B, CPT2, APOC3, SLC27A1, PNLIPRP2, LPL, PNLIP,
CES1, CD36, DGAT2, PNPLA4, APOB, CETP, MTTP, PNPLA3, PNLIPRP1

Gene list: TG(18:4(6Z,9Z,12Z,15Z)/18:1(9Z)/22:6(4Z,7Z,10Z,13Z,16Z,19Z))
Link: http://www.hmdb.ca/metabolites/HMDB55421
